Organism: Caenorhabditis elegans
Source: WormEnrichr library GO Biological Process AutoRIF
Set type: genes linked to the term through PubMed papers that mention both

Genes (41):
let-268, figl-1, unc-84, rab-7, igdb-2, dkf-1, hus-1, ins-18, ttn-1, egl-1, hal-3, par-3, pkc-3, hlh-30, let-363, ZK1128.7, rab-5, hsp-16.2, lin-3, ced-9, oxi-1, mlc-4, kvs-1, psf-1, daf-2,
hsp-16.1, daf-16, par-6, sas-6, epg-7, dyn-1, lin-45, tank-1, lgg-1, pdr-1, anc-1, let-23, B0280.11, unc-94, sta-1, ipla-1

Set: protein oligomerization (GO:0051259)
